ING2
Homo sapiens, Enrichr library BioPlex 2017

Set type: proteins that physically interact with the named protein or belong to its complex
Resource: http://bioplex.hms.harvard.edu/

Genes (21):
- BAHCC1 (BAH domain and coiled-coil containing 1)
- PCM1 (pericentriolar material 1)
- SIN3A (SIN3 transcription regulator family member A)
- AHNAK (AHNAK nucleoprotein)
- BRMS1 (BRMS1 transcriptional repressor and anoikis regulator)
- SAP30L (SAP30 like)
- BRMS1L (BRMS1 like transcriptional repressor)
- SINHCAF (SIN3-HDAC complex associated factor)
- CENPH (centromere protein H)
- SAP30 (Sin3A associated protein 30)
- TARS3 (threonyl-tRNA synthetase 3)
- ARID4A (AT-rich interaction domain 4A)
- ARID4B (AT-rich interaction domain 4B)
- RBBP7 (RB binding protein 7, chromatin remodeling factor)
- MXD3 (MAX dimerization protein 3)
- SIN3B (SIN3 transcription regulator family member B)
- HDAC2 (histone deacetylase 2)
- SAP130 (Sin3A associated protein 130)
- SUDS3 (SIN3A corepressor complex component SDS3)
- HDAC1 (histone deacetylase 1)
- ZNF704 (zinc finger protein 704)
